neurexin family protein binding
Drosophila melanogaster, Gene Ontology annotations

Binding to a neurexin, a synaptic cell surface protein related to latrotoxin receptor, laminin and agrin. Neurexins act as cell recognition molecules at nerve terminals.

Identifier: GO:0042043
Parent terms: is a signaling receptor binding
Aspect: molecular function
Evidence codes: IBA biological aspect of ancestor; IPI physical interaction

Genes annotated directly (2):
- CASK (CASK): enables, IPI with Nrx-1 PMID:19379781
- Spn (Spinophilin): enables, IPI with Nrx-1 PMID:26471740

Genes annotated directly: enables, IBA (5):
- btsz (bitesize)
- Nlg1 (Neuroligin 1)
- Nlg2 (Neuroligin 2)
- Nlg3 (Neuroligin 3)
- Nlg4 (Neuroligin 4)
